# Abnormal Maternal Decidual Layer Morphology MP:0004256

Organism: Mus musculus
Source: Enrichr library MGI Mammalian Phenotype Level 4 2024
Set type: genes associated with a phenotype
Resource: http://www.informatics.jax.org/

Genes (14):
Cripto Il2rg Comt Akt1 Wnt6 Tyrobp Egfr Ptp4a2 Elavl1 Smchd1 Ifng Ifngr1 Cbs Hcst
